Organism: Homo sapiens
Source: Human Protein Atlas (part 4 of 4)

Genes, continued:
- SESN3: (cell type enhanced, 803.7 nCPM)
- SETD9: (group enriched, 754.2 nCPM)
- SETSIP: (cell type enhanced, 1.6 nCPM)
- SFXN3: (cell type enhanced, 60.2 nCPM)
- SGF29: (group enriched, 270.5 nCPM)
- SH2D4B: (cell type enhanced, 8.7 nCPM)
- SH2D7: (cell type enhanced, 242.8 nCPM)
- SH3BP5: (cell type enhanced, 302.6 nCPM)
- SH3GL3: (cell type enhanced, 803.5 nCPM)
- SH3GLB1: (cell type enhanced, 578.0 nCPM)
- SHCBP1L: (group enriched, 653.8 nCPM)
- SHOX2: (cell type enriched, 128.6 nCPM)
- SIAH1: (cell type enhanced, 286.6 nCPM)
- SIGLECL1: (cell type enhanced, 34.1 nCPM)
- SINHCAF (SIN3-HDAC complex associated factor): (cell type enhanced, 158.7 nCPM)
- SIRAL2: (cell type enhanced, 166.9 nCPM)
- SIRPD: (group enriched, 428.5 nCPM)
- SIRPG: (cell type enhanced, 29.9 nCPM)
- SIRT1: (cell type enhanced, 379.1 nCPM)
- SIRT4 (sirtuin 4): (cell type enhanced, 39.0 nCPM)
- SKA1: (cell type enhanced, 1.9 nCPM)
- SKIDA1: (cell type enhanced, 22.0 nCPM)
- SLAMF9: (cell type enhanced, 12.6 nCPM)
- SLC10A6: (cell type enhanced, 94.4 nCPM)
- SLC15A5: (cell type enhanced, 5.5 nCPM)
- SLC16A1: (cell type enhanced, 46.3 nCPM)
- SLC1A6: (cell type enhanced, 52.6 nCPM)
- SLC22A14: (group enriched, 92.3 nCPM)
- SLC22A16: (cell type enhanced, 36.0 nCPM)
- SLC22A2: (cell type enhanced, 18.4 nCPM)
- SLC22A31: (cell type enhanced, 25.6 nCPM)
- SLC24A5: (cell type enhanced, 62.2 nCPM)
- SLC25A28: (cell type enhanced, 137.9 nCPM)
- SLC25A37: (cell type enhanced, 798.0 nCPM)
- SLC25A41: (cell type enriched, 280.3 nCPM)
- SLC25A44: (cell type enhanced, 164.3 nCPM)
- SLC25A46: (cell type enhanced, 221.2 nCPM)
- SLC25A52: (group enriched, 49.3 nCPM)
- SLC2A5 (solute carrier family 2 member 5): (cell type enhanced, 51.2 nCPM)
- SLC2A8: (cell type enhanced, 151.7 nCPM)
- SLC30A10: (cell type enhanced, 75.9 nCPM)
- SLC35A5 (solute carrier family 35 member A5): (cell type enriched, 287.0 nCPM)
- SLC35G3: (group enriched, 19.9 nCPM)
- SLC36A1: (cell type enhanced, 167.3 nCPM)
- SLC36A3: (group enriched, 88.0 nCPM)
- SLC37A1 (solute carrier family 37 member 1): (cell type enhanced, 210.5 nCPM)
- SLC38A6: (cell type enhanced, 199.9 nCPM)
- SLC38A7: (group enriched, 393.1 nCPM)
- SLC38A9: (cell type enhanced, 337.4 nCPM)
- SLC39A3: (cell type enhanced, 3.2 nCPM)
- SLC43A1: (cell type enhanced, 32.7 nCPM)
- SLC44A2: (cell type enhanced, 222.9 nCPM)
- SLC44A5 (solute carrier family 44 member 5): (cell type enhanced, 278.8 nCPM)
- SLC47A1: (cell type enhanced, 376.9 nCPM)
- SLC49A3: (cell type enhanced, 36.7 nCPM)
- SLC5A2: (cell type enhanced, 53.3 nCPM)
- SLC5A8: (cell type enhanced, 7.2 nCPM)
- SLC67A1: (cell type enhanced, 141.0 nCPM)
- SLC6A16: (cell type enhanced, 101.8 nCPM)
- SLC6A5 (solute carrier family 6 member 5): (cell type enhanced, 27.6 nCPM)
- SLC7A3: (cell type enhanced, 8.3 nCPM)
- SLC7A7: (cell type enhanced, 133.6 nCPM)
- SLC9B1: (cell type enhanced, 138.4 nCPM)
- SLCO6A1: (group enriched, 147.0 nCPM)
- SLIT1: (cell type enhanced, 104.8 nCPM)
- SMAD1: (cell type enhanced, 304.3 nCPM)
- SMCO2: (cell type enhanced, 12.4 nCPM)
- SMCO4: (cell type enhanced, 156.3 nCPM)
- SMIM2: (group enriched, 52.9 nCPM)
- SMIM21: (group enriched, 76.9 nCPM)
- SMIM23: (cell type enhanced, 441.4 nCPM)
- SMIM42: (group enriched, 26.4 nCPM)
- SMIM45: (cell type enhanced, 10.7 nCPM)
- SMIM9: (group enriched, 28.4 nCPM)
- SMN1: (cell type enhanced, 16.9 nCPM)
- SMN2: (cell type enhanced, 13.7 nCPM)
- SMPD2: (cell type enhanced, 171.5 nCPM)
- SMYD2: (cell type enhanced, 206.9 nCPM)
- SNAP29: (cell type enhanced, 488.0 nCPM)
- SNAPC5: (cell type enhanced, 115.6 nCPM)
- SNCAIP: (cell type enhanced, 151.6 nCPM)
- SNPH: (cell type enhanced, 13.0 nCPM)
- SNU13: (cell type enhanced, 1156.5 nCPM)
- SNUPN: (cell type enhanced, 57.1 nCPM)
- SNX13: (cell type enhanced, 475.5 nCPM)
- SNX31: (cell type enhanced, 132.3 nCPM)
- SOCS1: (cell type enhanced, 85.6 nCPM)
- SOCS7: (group enriched, 237.6 nCPM)
- SOFU1: (group enriched, 10.8 nCPM)
- SOSTDC1: (cell type enhanced, 21.6 nCPM)
- SOX30: (cell type enhanced, 431.9 nCPM)
- SPA17: (group enriched, 1487.2 nCPM)
- SPACA1: (group enriched, 1083.0 nCPM)
- SPACA3: (group enriched, 1520.6 nCPM)
- SPACA4: (group enriched, 1273.7 nCPM)
- SPACA7: (group enriched, 1322.6 nCPM)
- SPACA9: (group enriched, 2418.5 nCPM)
- SPACDR (sperm acrosome developmental regulator): (group enriched, 556.4 nCPM)
- SPAG17: (cell type enhanced, 285.2 nCPM)
- SPAG4: (cell type enhanced, 216.4 nCPM)
- SPAG5: (group enriched, 121.1 nCPM)
- SPAG6 (sperm associated antigen 6): (cell type enhanced, 156.1 nCPM)
- SPAM1: (group enriched, 352.3 nCPM)
- SPANXN1 (SPANX family member N1): (cell type enhanced, 9.3 nCPM)
- SPANXN2: (group enriched, 63.0 nCPM)
- SPANXN3: (group enriched, 475.6 nCPM)
- SPANXN4: (group enriched, 94.3 nCPM)
- SPANXN5: (group enriched, 347.1 nCPM)
- SPATA1: (cell type enhanced, 90.6 nCPM)
- SPATA12: (group enriched, 677.7 nCPM)
- SPATA16: (group enriched, 247.3 nCPM)
- SPATA17: (group enriched, 819.9 nCPM)
- SPATA19: (group enriched, 937.7 nCPM)
- SPATA2: (cell type enhanced, 38.9 nCPM)
- SPATA20: (group enriched, 663.1 nCPM)
- SPATA21: (cell type enhanced, 109.3 nCPM)
- SPATA22: (cell type enhanced, 154.1 nCPM)
- SPATA24: (group enriched, 1278.6 nCPM)
- SPATA25: (cell type enhanced, 369.6 nCPM)
- SPATA31A1: (group enriched, 15.7 nCPM)
- SPATA31C1: (cell type enhanced, 46.5 nCPM)
- SPATA31C2: (cell type enhanced, 34.8 nCPM)
- SPATA31D1: (cell type enhanced, 1.0 nCPM)
- SPATA31D3: (cell type enriched, 38.9 nCPM)
- SPATA31D4: (cell type enriched, 34.6 nCPM)
- SPATA31E1: (group enriched, 66.5 nCPM)
- SPATA31F1: (group enriched, 170.8 nCPM)
- SPATA31F3: (group enriched, 386.3 nCPM)
- SPATA31G1: (cell type enhanced, 128.6 nCPM)
- SPATA31H1: (cell type enriched, 476.0 nCPM)
- SPATA32: (group enriched, 388.2 nCPM)
- SPATA33: (cell type enhanced, 1888.7 nCPM)
- SPATA4: (group enriched, 1012.4 nCPM)
- SPATA45: (group enriched, 161.8 nCPM)
- SPATA46: (group enriched, 819.2 nCPM)
- SPATA6L: (cell type enhanced, 196.2 nCPM)
- SPATA7: (cell type enhanced, 1093.6 nCPM)
- SPATA9: (group enriched, 598.5 nCPM)
- SPATC1: (group enriched, 180.8 nCPM)
- SPATS1: (group enriched, 24.6 nCPM)
- SPDYE1: (cell type enhanced, 82.4 nCPM)
- SPDYE17: (cell type enhanced, 13.9 nCPM)
- SPDYE18: (cell type enhanced, 38.9 nCPM)
- SPDYE4: (group enriched, 33.6 nCPM)
- SPDYE6: (cell type enhanced, 14.0 nCPM)
- SPMAP1: (group enriched, 228.2 nCPM)
- SPMAP2L: (cell type enhanced, 54.9 nCPM)
- SPMIP1: (cell type enhanced, 430.2 nCPM)
- SPMIP10: (cell type enhanced, 655.9 nCPM)
- SPMIP11: (group enriched, 391.6 nCPM)
- SPMIP2: (group enriched, 424.0 nCPM)
- SPMIP3 (sperm microtubule inner protein 3): (group enriched, 1633.4 nCPM)
- SPMIP4: (group enriched, 539.3 nCPM)
- SPMIP5: (group enriched, 1246.2 nCPM)
- SPMIP6: (cell type enhanced, 860.7 nCPM)
- SPMIP7: (group enriched, 61.2 nCPM)
- SPMIP8: (group enriched, 469.7 nCPM)
- SPMIP9: (group enriched, 1114.1 nCPM)
- SPRYD7: (cell type enhanced, 106.1 nCPM)
- SPSB4: (cell type enhanced, 47.7 nCPM)
- SPZ1: (group enriched, 347.3 nCPM)
- SRD5A2: (cell type enhanced, 96.6 nCPM)
- SREK1IP1 (SREK1 interacting protein 1): (cell type enhanced, 421.6 nCPM)
- SRPK2: (cell type enhanced, 1649.0 nCPM)
- SRRM5: (cell type enhanced, 244.5 nCPM)
- SRRT: (cell type enhanced, 243.7 nCPM)
- SRSF12: (cell type enhanced, 154.9 nCPM)
- SSMEM1: (group enriched, 471.7 nCPM)
- SSTR2: (cell type enhanced, 1.7 nCPM)
- SSTR4: (cell type enhanced, 1.7 nCPM)
- SSUH2: (cell type enhanced, 140.5 nCPM)
- SSX2IP: (cell type enhanced, 958.1 nCPM)
- ST7: (cell type enhanced, 182.4 nCPM)
- ST7L: (cell type enhanced, 222.7 nCPM)
- STARD6: (group enriched, 176.7 nCPM)
- STAT4: (cell type enhanced, 353.2 nCPM)
- STK11: (cell type enhanced, 142.1 nCPM)
- STK16: (cell type enhanced, 82.0 nCPM)
- STK32B (serine/threonine kinase 32B): (cell type enhanced, 244.2 nCPM)
- STK32C: (cell type enhanced, 304.9 nCPM)
- STK35: (cell type enhanced, 269.2 nCPM)
- STMN1: (cell type enhanced, 1053.3 nCPM)
- STPG1: (group enriched, 294.6 nCPM)
- STPG4: (cell type enhanced, 64.1 nCPM)
- STRIP1: (cell type enhanced, 66.9 nCPM)
- STX2: (cell type enhanced, 145.9 nCPM)
- STYX: (cell type enhanced, 97.6 nCPM)
- SUCLA2: (cell type enhanced, 423.7 nCPM)
- SUDS3: (cell type enhanced, 269.0 nCPM)
- SUFU (SUFU negative regulator of hedgehog signaling): (cell type enhanced, 259.2 nCPM)
- SULF1 (sulfatase 1): (cell type enhanced, 323.6 nCPM)
- SULT4A1 (sulfotransferase family 4A member 1): (cell type enhanced, 32.8 nCPM)
- SUN1: (cell type enhanced, 469.5 nCPM)
- SUN3: (group enriched, 735.3 nCPM)
- SUN5: (cell type enriched, 780.2 nCPM)
- SURF2: (cell type enhanced, 418.6 nCPM)
- SUV39H2: (group enriched, 477.2 nCPM)
- SVBP: (cell type enhanced, 147.3 nCPM)
- SVIP: (cell type enhanced, 1013.9 nCPM)
- SVOP: (cell type enhanced, 96.0 nCPM)
- SWI5: (group enriched, 1340.2 nCPM)
- SWT1: (cell type enhanced, 162.6 nCPM)
- SYCE1: (cell type enhanced, 121.4 nCPM)
- SYCE3: (cell type enhanced, 440.6 nCPM)
- SYNGR4: (cell type enhanced, 34.8 nCPM)
- SYPL1 (synaptophysin like 1): (cell type enhanced, 592.0 nCPM)
- SYT16: (cell type enhanced, 237.9 nCPM)
- SYT6 (synaptotagmin 6): (cell type enhanced, 20.9 nCPM)
- TAAR2: (group enriched, 6.4 nCPM)
- TACC3 (transforming acidic coiled-coil containing protein 3): (cell type enhanced, 113.3 nCPM)
- TAF1L (TATA-box binding protein associated factor 1 like): (cell type enhanced, 8.6 nCPM)
- TAF9: (cell type enhanced, 2.7 nCPM)
- TAFA2: (cell type enhanced, 396.3 nCPM)
- TAFA3 (TAFA chemokine like family member 3): (cell type enhanced, 13.2 nCPM)
- TANGO6: (cell type enhanced, 221.3 nCPM)
- TAS1R1: (cell type enhanced, 11.6 nCPM)
- TAS2R1: (group enriched, 27.1 nCPM)
- TBATA: (group enriched, 148.9 nCPM)
- TBC1D21: (group enriched, 475.1 nCPM)
- TBC1D26: (cell type enhanced, 2.3 nCPM)
- TBC1D28: (cell type enhanced, 97.0 nCPM)
- TBC1D3B: (cell type enriched, 14.9 nCPM)
- TBC1D3C: (cell type enriched, 2.1 nCPM)
- TBL2: (group enriched, 361.6 nCPM)
- TBL3: (cell type enhanced, 123.5 nCPM)
- TBPL1: (cell type enhanced, 253.0 nCPM)
- TBX1: (group enriched, 279.3 nCPM)
- TBX4: (cell type enhanced, 8.7 nCPM)
- TCF20: (cell type enhanced, 97.7 nCPM)
- TCP10L: (cell type enhanced, 22.1 nCPM)
- TDP1: (cell type enhanced, 165.8 nCPM)
- TDP2: (cell type enhanced, 197.3 nCPM)
- TDRD1 (tudor domain containing 1): (cell type enhanced, 12.4 nCPM)
- TDRD10: (cell type enhanced, 173.4 nCPM)
- TDRD12: (cell type enhanced, 22.5 nCPM)
- TDRD15: (cell type enhanced, 6.4 nCPM)
- TDRD5: (cell type enhanced, 72.0 nCPM)
- TDRD6: (group enriched, 248.4 nCPM)
- TDRKH: (cell type enhanced, 38.9 nCPM)
- TEAD2: (cell type enhanced, 85.0 nCPM)
- TEKT1: (cell type enhanced, 455.1 nCPM)
- TEKT2 (tektin 2): (cell type enhanced, 567.2 nCPM)
- TEKT3: (group enriched, 520.4 nCPM)
- TEKT4: (group enriched, 132.0 nCPM)
- TEKT5: (group enriched, 772.3 nCPM)
- TEKTIP1: (group enriched, 788.7 nCPM)
- TEKTL1: (group enriched, 184.6 nCPM)
- TENT5C: (cell type enhanced, 562.7 nCPM)
- TENT5D: (cell type enhanced, 18.3 nCPM)
- TES: (cell type enhanced, 485.5 nCPM)
- TESK1: (cell type enhanced, 44.1 nCPM)
- TESMIN: (cell type enhanced, 106.2 nCPM)
- TEX13A: (cell type enhanced, 87.4 nCPM)
- TEX15: (cell type enhanced, 125.5 nCPM)
- TEX22: (group enriched, 305.2 nCPM)
- TEX26 (testis expressed 26): (group enriched, 1081.0 nCPM)
- TEX29: (cell type enriched, 1108.0 nCPM)
- TEX30: (cell type enhanced, 348.4 nCPM)
- TEX35: (group enriched, 1551.2 nCPM)
- TEX36: (group enriched, 429.0 nCPM)
- TEX38: (group enriched, 2549.3 nCPM)
- TEX47: (group enriched, 163.0 nCPM)
- TEX48: (group enriched, 344.5 nCPM)
- TEX50 (testis expressed 50): (cell type enhanced, 259.6 nCPM)
- TEX51: (group enriched, 494.4 nCPM)
- TEX52: (group enriched, 192.8 nCPM)
- TEX54 (testis expressed 54): (cell type enhanced, 54.1 nCPM)
- TEX55: (group enriched, 670.2 nCPM)
- TFAM: (group enriched, 785.5 nCPM)
- TFB1M: (cell type enhanced, 235.5 nCPM)
- TFDP2: (cell type enhanced, 1042.2 nCPM)
- TFR2: (cell type enhanced, 68.0 nCPM)
- TGFA: (cell type enhanced, 145.7 nCPM)
- TGIF2LX: (group enriched, 61.5 nCPM)
- TGIF2LY: (group enriched, 9.3 nCPM)
- TGM7: (cell type enhanced, 88.8 nCPM)
- THAP2: (cell type enhanced, 93.6 nCPM)
- THAP5: (group enriched, 61.8 nCPM)
- THAP6: (cell type enhanced, 175.1 nCPM)
- THAP9 (THAP domain containing 9): (cell type enhanced, 65.5 nCPM)
- THG1L: (cell type enhanced, 80.8 nCPM)
- THOC3: (cell type enhanced, 106.0 nCPM)
- THPO: (cell type enhanced, 2.2 nCPM)
- THUMPD3: (cell type enhanced, 261.3 nCPM)
- TIGD4: (cell type enhanced, 107.3 nCPM)
- TIMD4: (cell type enhanced, 1393.4 nCPM)
- TIMM10B: (cell type enhanced, 3.5 nCPM)
- TIPE1: (group enriched, 406.6 nCPM)
- TJP3: (cell type enhanced, 404.4 nCPM)
- TLCD3A: (cell type enhanced, 38.3 nCPM)
- TLCD3B: (cell type enhanced, 123.6 nCPM)
- TLE4: (cell type enhanced, 1051.1 nCPM)
- TLR3: (cell type enhanced, 101.7 nCPM)
- TMA16: (cell type enhanced, 160.5 nCPM)
- TMBIM4: (cell type enhanced, 279.5 nCPM)
- TMC7: (cell type enhanced, 233.5 nCPM)
- TMCO2: (group enriched, 3034.7 nCPM)
- TMDD1: (cell type enhanced, 32.8 nCPM)
- TMEM119: (cell type enhanced, 10.9 nCPM)
- TMEM121B: (cell type enhanced, 14.9 nCPM)
- TMEM150A: (cell type enhanced, 192.1 nCPM)
- TMEM170A: (group enriched, 9.4 nCPM)
- TMEM182: (cell type enhanced, 117.9 nCPM)
- TMEM186: (cell type enhanced, 45.0 nCPM)
- TMEM190: (cell type enhanced, 793.5 nCPM)
- TMEM191B: (group enriched, 110.7 nCPM)
- TMEM191C: (group enriched, 800.5 nCPM)
- TMEM202: (group enriched, 66.9 nCPM)
- TMEM205 (transmembrane protein 205): (cell type enhanced, 267.9 nCPM)
- TMEM209: (cell type enhanced, 86.3 nCPM)
- TMEM210 (transmembrane protein 210): (group enriched, 957.0 nCPM)
- TMEM215: (group enriched, 157.5 nCPM)
- TMEM225: (group enriched, 100.8 nCPM)
- TMEM247: (group enriched, 418.7 nCPM)
- TMEM260: (cell type enhanced, 203.7 nCPM)
- TMEM270: (group enriched, 1090.5 nCPM)
- TMEM272: (group enriched, 3.0 nCPM)
- TMEM275: (group enriched, 125.4 nCPM)
- TMEM38B: (cell type enhanced, 322.3 nCPM)
- TMEM45A: (cell type enhanced, 223.0 nCPM)
- TMEM81: (cell type enhanced, 12.3 nCPM)
- TMEM89: (group enriched, 306.3 nCPM)
- TMEM91: (group enriched, 207.4 nCPM)
- TMEM95: (group enriched, 3.6 nCPM)
- TMF1: (cell type enhanced, 522.7 nCPM)
- TMIGD3: (group enriched, 248.7 nCPM)
- TMPRSS15: (cell type enhanced, 7.7 nCPM)
- TMPRSS6: (group enriched, 85.9 nCPM)
- TMPRSS7: (cell type enhanced, 6.2 nCPM)
- TMX4: (cell type enhanced, 753.8 nCPM)
- TNFAIP6: (cell type enhanced, 567.8 nCPM)
- TNIP3: (cell type enhanced, 23.9 nCPM)
- TNP1: (group enriched, 46387.6 nCPM)
- TOMM20L: (group enriched, 133.0 nCPM)
- TOMM5: (cell type enhanced, 114.3 nCPM)
- TOR1AIP1: (cell type enhanced, 386.9 nCPM)
- TOR2A: (cell type enhanced, 69.8 nCPM)
- TP53INP2: (cell type enhanced, 260.9 nCPM)
- TP53RK: (cell type enhanced, 215.3 nCPM)
- TP53TG3D: (cell type enhanced, 72.1 nCPM)
- TP53TG5: (cell type enhanced, 1008.7 nCPM)
- TP73: (cell type enhanced, 78.7 nCPM)
- TPD52L3: (group enriched, 589.5 nCPM)
- TPGS2: (cell type enhanced, 450.0 nCPM)
- TPP2: (cell type enhanced, 825.6 nCPM)
- TPTE2: (cell type enhanced, 29.5 nCPM)
- TRABD2A: (cell type enhanced, 609.7 nCPM)
- TRAPPC12 (trafficking protein particle complex subunit 12): (cell type enhanced, 158.1 nCPM)
- TRAPPC2B: (cell type enhanced, 22.2 nCPM)
- TRAPPC3: (cell type enhanced, 259.7 nCPM)
- TRBV5-6: (cell type enhanced, 1.0 nCPM)
- TRBV6-8: (group enriched, 1.2 nCPM)
- TRBV7-1: (group enriched, 17.1 nCPM)
- TRBV7-3: (group enriched, 12.9 nCPM)
- TREH: (cell type enhanced, 68.1 nCPM)
- TREML2: (cell type enhanced, 29.4 nCPM)
- TRGC2: (cell type enhanced, 21.6 nCPM)
- TRIM11: (cell type enhanced, 176.2 nCPM)
- TRIM13: (cell type enhanced, 497.5 nCPM)
- TRIM17: (group enriched, 351.4 nCPM)
- TRIM36: (group enriched, 2529.3 nCPM)
- TRIM42: (group enriched, 319.7 nCPM)
- TRIM66 (tripartite motif containing 66): (cell type enhanced, 193.2 nCPM)
- TRIML1: (cell type enriched, 189.9 nCPM)
- TRIML2: (cell type enhanced, 25.6 nCPM)
- TRIP13: (cell type enhanced, 153.1 nCPM)
- TRMT2A: (group enriched, 166.0 nCPM)
- TRMT5: (cell type enhanced, 251.7 nCPM)
- TROAP: (cell type enhanced, 68.0 nCPM)
- TRPT1: (cell type enhanced, 137.8 nCPM)
- TRPV6: (cell type enhanced, 8.8 nCPM)
- TSACC (TSSK6 activating cochaperone): (cell type enhanced, 6460.8 nCPM)
- TSBP1: (cell type enhanced, 90.9 nCPM)
- TSC1: (group enriched, 244.9 nCPM)
- TSFM: (cell type enhanced, 62.8 nCPM)
- TSGA10: (cell type enhanced, 404.9 nCPM)
- TSGA10IP: (group enriched, 47.7 nCPM)
- TSHB: (cell type enhanced, 1.3 nCPM)
- TSKS: (group enriched, 1128.4 nCPM)
- TSLP: (cell type enhanced, 45.5 nCPM)
- TSNAXIP1: (cell type enhanced, 102.7 nCPM)
- TSPAN18: (cell type enhanced, 62.4 nCPM)
- TSPEAR: (cell type enhanced, 51.1 nCPM)
- TSPYL5: (group enriched, 212.4 nCPM)
- TSSK1B: (group enriched, 2.9 nCPM)
- TSSK2: (group enriched, 1919.8 nCPM)
- TSSK4: (group enriched, 178.7 nCPM)
- TTC12: (cell type enhanced, 158.4 nCPM)
- TTC16: (group enriched, 117.4 nCPM)
- TTC21A: (cell type enhanced, 128.3 nCPM)
- TTC23L: (cell type enhanced, 517.6 nCPM)
- TTC29: (group enriched, 687.2 nCPM)
- TTC39A: (cell type enhanced, 492.0 nCPM)
- TTLL1: (cell type enhanced, 125.7 nCPM)
- TTLL13: (group enriched, 1.7 nCPM)
- TTLL2: (group enriched, 575.7 nCPM)
- TTLL4: (cell type enhanced, 55.8 nCPM)
- TTLL8: (cell type enhanced, 52.8 nCPM)
- TUBA3C: (cell type enhanced, 627.4 nCPM)
- TUBA3D: (group enriched, 299.1 nCPM)
- TUBA3E: (cell type enhanced, 205.2 nCPM)
- TUBA4A: (cell type enhanced, 574.0 nCPM)
- TUBB4B: (cell type enhanced, 2019.1 nCPM)
- TUBE1: (cell type enhanced, 217.6 nCPM)
- TUBG1: (cell type enhanced, 753.9 nCPM)
- TULP2: (cell type enhanced, 255.6 nCPM)
- TUNAR: (cell type enhanced, 11.8 nCPM)
- TWF2: (cell type enhanced, 63.0 nCPM)
- TXNDC2: (cell type enhanced, 393.2 nCPM)
- TXNDC8: (cell type enhanced, 473.2 nCPM)
- TYSND1 (trypsin like peroxisomal matrix peptidase 1): (group enriched, 101.1 nCPM)
- TZMP1: (cell type enhanced, 422.4 nCPM)
- UBB: (cell type enhanced, 3300.5 nCPM)
- UBC: (cell type enhanced, 4803.4 nCPM)
- UBE2J1: (cell type enhanced, 615.9 nCPM)
- UBE2J2: (cell type enhanced, 218.0 nCPM)
- UBE2U: (group enriched, 213.2 nCPM)
- UBE2W: (cell type enhanced, 58.8 nCPM)
- UBFD1: (cell type enhanced, 74.2 nCPM)
- UBL7: (cell type enhanced, 56.3 nCPM)
- UBQLN3: (group enriched, 16.7 nCPM)
- UBQLNL: (group enriched, 1.8 nCPM)
- UBR7: (group enriched, 295.2 nCPM)
- UBTD1: (cell type enhanced, 97.6 nCPM)
- UBXN10: (group enriched, 106.0 nCPM)
- UBXN11 (UBX domain protein 11): (cell type enhanced, 131.3 nCPM)
- UBXN4: (cell type enhanced, 1092.9 nCPM)
- UBXN8: (cell type enhanced, 241.0 nCPM)
- UCHL3: (cell type enhanced, 170.6 nCPM)
- UCP3: (group enriched, 19.8 nCPM)
- UFD1: (cell type enhanced, 386.3 nCPM)
- UGT1A4: (group enriched, 1.2 nCPM)
- UGT3A1: (cell type enhanced, 122.6 nCPM)
- UGT3A2 (UDP glycosyltransferase family 3 member A2): (cell type enhanced, 3.7 nCPM)
- ULBP2: (cell type enhanced, 7.5 nCPM)
- UNC45B: (group enriched, 37.6 nCPM)
- UNK: (cell type enhanced, 203.6 nCPM)
- UQCC2: (cell type enhanced, 333.3 nCPM)
- URI1: (cell type enhanced, 477.7 nCPM)
- USH1G: (cell type enhanced, 11.2 nCPM)
- USP16: (cell type enhanced, 549.6 nCPM)
- USP2: (group enriched, 576.2 nCPM)
- USP29: (cell type enhanced, 2.8 nCPM)
- USP35: (group enriched, 55.2 nCPM)
- USP44: (group enriched, 480.9 nCPM)
- USP46: (cell type enhanced, 288.1 nCPM)
- USP50: (cell type enhanced, 156.1 nCPM)
- USP6: (cell type enhanced, 40.9 nCPM)
- USP7: (cell type enhanced, 332.6 nCPM)
- USPL1: (cell type enhanced, 205.0 nCPM)
- UTP18 (UTP18 small subunit processome component): (cell type enhanced, 207.5 nCPM)
- UTS2R: (cell type enhanced, 8.0 nCPM)
- VARS1: (group enriched, 160.7 nCPM)
- VASH1: (cell type enhanced, 141.2 nCPM)
- VASH2: (group enriched, 137.4 nCPM)
- VCF1: (cell type enhanced, 1446.7 nCPM)
- VCF2: (cell type enhanced, 131.9 nCPM)
- VEPH1: (cell type enhanced, 170.8 nCPM)
- VGLL3: (cell type enhanced, 234.9 nCPM)
- VIP: (cell type enhanced, 20.5 nCPM)
- VMAC: (cell type enhanced, 5.0 nCPM)
- VN1R2: (group enriched, 23.3 nCPM)
- VPS45: (cell type enhanced, 271.6 nCPM)
- VPS53: (cell type enhanced, 264.9 nCPM)
- VRTN: (cell type enhanced, 3.7 nCPM)
- VSTM1: (cell type enhanced, 3.7 nCPM)
- VSTM4: (cell type enhanced, 161.8 nCPM)
- VWA2: (cell type enhanced, 32.9 nCPM)
- VWA3B: (cell type enhanced, 596.2 nCPM)
- WASHC3: (group enriched, 885.2 nCPM)
- WBP2: (cell type enhanced, 342.2 nCPM)
- WBP2NL: (group enriched, 398.7 nCPM)
- WDFY4: (cell type enhanced, 128.7 nCPM)
- WDR1: (cell type enhanced, 562.5 nCPM)
- WDR20: (cell type enhanced, 370.8 nCPM)
- WDR37 (WD repeat domain 37): (cell type enhanced, 373.2 nCPM)
- WDR41: (cell type enhanced, 338.2 nCPM)
- WDR46: (cell type enhanced, 72.2 nCPM)
- WDR5 (WD repeat domain 5): (cell type enhanced, 145.9 nCPM)
- WDR53: (group enriched, 298.5 nCPM)
- WDR62 (WD repeat domain 62): (cell type enhanced, 35.8 nCPM)
- WDR64: (group enriched, 349.0 nCPM)
- WDR88: (cell type enhanced, 27.1 nCPM)
- WDR91: (cell type enhanced, 61.5 nCPM)
- WDR93: (cell type enhanced, 103.8 nCPM)
- WFDC11: (group enriched, 97.4 nCPM)
- WFDC3: (cell type enhanced, 97.6 nCPM)
- WFDC5: (group enriched, 25.1 nCPM)
- WHR1: (cell type enhanced, 19.5 nCPM)
- WNT2: (group enriched, 58.3 nCPM)
- WNT3: (cell type enhanced, 22.0 nCPM)
- WNT7A: (cell type enhanced, 23.0 nCPM)
- WNT8B: (cell type enhanced, 3.6 nCPM)
- WSCD1: (cell type enhanced, 161.5 nCPM)
- WTIP: (cell type enhanced, 65.6 nCPM)
- XKR3: (group enriched, 117.2 nCPM)
- XPNPEP3: (cell type enhanced, 375.5 nCPM)
- XYLT2: (cell type enhanced, 395.3 nCPM)
- YBEY: (group enriched, 315.1 nCPM)
- YBX1: (cell type enhanced, 7800.5 nCPM)
- YBX2: (cell type enhanced, 85.1 nCPM)
- YBX3: (cell type enhanced, 1270.6 nCPM)
- YPEL1: (group enriched, 645.6 nCPM)
- YPEL4: (cell type enhanced, 42.3 nCPM)
- ZAN: (cell type enhanced, 17.4 nCPM)
- ZBBX (zinc finger B-box domain containing): (group enriched, 431.4 nCPM)
- ZBED11 (zinc finger BED-type containing 11): (cell type enhanced, 68.6 nCPM)
- ZBED8L (ZBED8 like): (cell type enhanced, 104.8 nCPM)
- ZBTB3: (cell type enhanced, 15.6 nCPM)
- ZBTB39: (cell type enhanced, 29.8 nCPM)
- ZC2HC1C: (cell type enhanced, 118.3 nCPM)
- ZC3H10 (zinc finger CCCH-type containing 10): (cell type enhanced, 2.5 nCPM)
- ZC3H11C: (cell type enhanced, 12.6 nCPM)
- ZC3H11D (zinc finger CCCH-type containing 11D): (cell type enhanced, 903.7 nCPM)
- ZC3H14: (group enriched, 1426.6 nCPM)
- ZCCHC13: (group enriched, 267.3 nCPM)
- ZCRB1: (cell type enhanced, 816.6 nCPM)
- ZCWPW2: (cell type enhanced, 45.6 nCPM)
- ZDHHC1 (zDHHC palmitoyltransferase 1): (cell type enhanced, 132.9 nCPM)
- ZDHHC13: (cell type enhanced, 189.3 nCPM)
- ZDHHC19: (group enriched, 481.7 nCPM)
- ZDHHC3: (group enriched, 556.9 nCPM)
- ZFAND4: (cell type enhanced, 539.7 nCPM)
- ZFHX2: (cell type enhanced, 86.2 nCPM)
- ZFP30: (cell type enhanced, 131.1 nCPM)
- ZFP42 (ZFP42 zinc finger protein): (group enriched, 75.1 nCPM)
- ZFP91: (cell type enhanced, 6.6 nCPM)
- ZIM2: (cell type enhanced, 77.3 nCPM)
- ZKSCAN8P1: (cell type enhanced, 6.7 nCPM)
- ZMYND10: (cell type enhanced, 234.5 nCPM)
- ZMYND12: (cell type enhanced, 134.0 nCPM)
- ZMYND15: (group enriched, 196.6 nCPM)
- ZNF100: (cell type enhanced, 34.4 nCPM)
- ZNF114: (cell type enhanced, 14.0 nCPM)
- ZNF124: (group enriched, 438.5 nCPM)
- ZNF165 (zinc finger protein 165): (cell type enhanced, 133.7 nCPM)
- ZNF174: (cell type enhanced, 4.5 nCPM)
- ZNF18: (cell type enhanced, 40.0 nCPM)
- ZNF184: (cell type enhanced, 30.0 nCPM)
- ZNF20: (cell type enhanced, 49.8 nCPM)
- ZNF200: (cell type enhanced, 43.1 nCPM)
- ZNF222: (cell type enhanced, 2.4 nCPM)
- ZNF233: (group enriched, 26.5 nCPM)
- ZNF239: (cell type enhanced, 32.4 nCPM)
- ZNF263: (cell type enhanced, 51.8 nCPM)
- ZNF280B: (cell type enhanced, 33.2 nCPM)
- ZNF286A: (cell type enhanced, 4.6 nCPM)
- ZNF335: (cell type enhanced, 122.2 nCPM)
- ZNF345: (cell type enhanced, 171.9 nCPM)
- ZNF382: (cell type enhanced, 34.2 nCPM)
- ZNF385C: (cell type enhanced, 47.4 nCPM)
- ZNF391: (cell type enhanced, 84.7 nCPM)
- ZNF396: (cell type enhanced, 17.8 nCPM)
- ZNF415: (cell type enhanced, 93.2 nCPM)
- ZNF420: (cell type enhanced, 224.5 nCPM)
- ZNF433: (cell type enhanced, 205.4 nCPM)
- ZNF44: (cell type enhanced, 231.6 nCPM)
- ZNF473: (cell type enhanced, 92.7 nCPM)
- ZNF475: (group enriched, 120.6 nCPM)
- ZNF479 (zinc finger protein 479): (group enriched, 115.3 nCPM)
- ZNF487: (cell type enhanced, 235.8 nCPM)
- ZNF491: (cell type enhanced, 85.2 nCPM)
- ZNF513: (cell type enhanced, 48.8 nCPM)
- ZNF514: (cell type enhanced, 22.0 nCPM)
- ZNF541 (zinc finger protein 541): (cell type enhanced, 27.5 nCPM)
- ZNF543 (zinc finger protein 543): (cell type enhanced, 19.2 nCPM)
- ZNF544: (cell type enhanced, 25.8 nCPM)
- ZNF551: (group enriched, 4.5 nCPM)
- ZNF555 (zinc finger protein 555): (group enriched, 96.2 nCPM)
- ZNF560 (zinc finger protein 560): (cell type enhanced, 62.4 nCPM)
- ZNF563: (cell type enhanced, 183.9 nCPM)
- ZNF567: (cell type enhanced, 106.1 nCPM)
- ZNF569: (cell type enhanced, 201.6 nCPM)
- ZNF57: (cell type enhanced, 87.9 nCPM)
- ZNF570: (cell type enhanced, 67.8 nCPM)
- ZNF573: (cell type enhanced, 221.4 nCPM)
- ZNF577 (zinc finger protein 577): (cell type enhanced, 83.1 nCPM)
- ZNF578 (zinc finger protein 578): (cell type enhanced, 76.7 nCPM)
- ZNF583: (cell type enhanced, 65.7 nCPM)
- ZNF585A: (cell type enhanced, 9.3 nCPM)
- ZNF585B: (cell type enhanced, 15.5 nCPM)
- ZNF596: (cell type enhanced, 47.1 nCPM)
- ZNF599: (cell type enhanced, 83.9 nCPM)
- ZNF607: (group enriched, 10.3 nCPM)
- ZNF610: (cell type enhanced, 44.0 nCPM)
- ZNF614: (cell type enhanced, 72.7 nCPM)
- ZNF622: (cell type enhanced, 147.6 nCPM)
- ZNF646: (cell type enhanced, 38.0 nCPM)
- ZNF648: (cell type enhanced, 1.0 nCPM)
- ZNF660: (cell type enhanced, 3.8 nCPM)
- ZNF664: (group enriched, 35.9 nCPM)
- ZNF668: (cell type enriched, 81.4 nCPM)
- ZNF670: (group enriched, 4.8 nCPM)
- ZNF675: (cell type enhanced, 109.5 nCPM)
- ZNF676: (cell type enhanced, 18.9 nCPM)
- ZNF677: (group enriched, 783.5 nCPM)
- ZNF679: (group enriched, 32.0 nCPM)
- ZNF683: (group enriched, 640.0 nCPM)
- ZNF689: (cell type enhanced, 44.6 nCPM)
- ZNF705A: (group enriched, 6.0 nCPM)
- ZNF705B: (group enriched, 6.0 nCPM)
- ZNF705G: (group enriched, 33.8 nCPM)
- ZNF709: (group enriched, 28.9 nCPM)
- ZNF716: (group enriched, 3.4 nCPM)
- ZNF722: (cell type enhanced, 5.6 nCPM)
- ZNF723: (cell type enhanced, 58.8 nCPM)
- ZNF728: (cell type enhanced, 11.4 nCPM)
- ZNF729: (cell type enhanced, 1.2 nCPM)
- ZNF730: (cell type enhanced, 65.7 nCPM)
- ZNF735: (cell type enhanced, 1.8 nCPM)
- ZNF75D: (cell type enhanced, 198.6 nCPM)
- ZNF766: (cell type enhanced, 89.5 nCPM)
- ZNF790: (cell type enhanced, 184.6 nCPM)
- ZNF821: (cell type enhanced, 183.5 nCPM)
- ZNF829: (cell type enriched, 335.9 nCPM)
- ZNF846: (cell type enhanced, 202.4 nCPM)
- ZNF891: (cell type enhanced, 69.1 nCPM)
- ZNF892: (cell type enhanced, 35.7 nCPM)
- ZNF91: (cell type enhanced, 426.7 nCPM)
- ZNF98: (cell type enhanced, 117.6 nCPM)
- ZNHIT2: (cell type enhanced, 347.4 nCPM)
- ZNRF4: (group enriched, 694.3 nCPM)
- ZPBP: (cell type enhanced, 927.3 nCPM)
- ZPBP2 (zona pellucida binding protein 2): (cell type enhanced, 206.9 nCPM)
- ZPLD1: (cell type enhanced, 63.7 nCPM)
- ZPR1: (group enriched, 225.7 nCPM)
- ZSCAN1: (cell type enhanced, 43.3 nCPM)
- ZSCAN12 (zinc finger and SCAN domain containing 12): (cell type enhanced, 46.0 nCPM)
- ZSCAN20: (cell type enhanced, 25.9 nCPM)
- ZSCAN29: (cell type enriched, 131.8 nCPM)
- ZSCAN31: (cell type enhanced, 146.7 nCPM)
- ZSCAN5A (zinc finger and SCAN domain containing 5A): (cell type enhanced, 270.8 nCPM)
- ZSWIM2: (group enriched, 61.8 nCPM)
- ZSWIM9: (cell type enhanced, 45.6 nCPM)
- ZWILCH: (cell type enhanced, 116.0 nCPM)
- ZWINT: (cell type enhanced, 67.1 nCPM)

Gene class: Elevated expression in Early spermatids (cell type)
